Gene list: Adrenal hypertrophy or hyperplasia
Species: Homo sapiens
Database: Enrichr library DisGeNET
Set type: genes associated with a disease
Resource: https://www.disgenet.org

Genes (24):
NF1, CYP11A1, SULT2A1, CYP21A1P, PDE11A, POMC, COASY, G6PC1, MEN1, PDE8B, KCNA3, PRKACA, GIP, KCNJ5, CYP11B2, GIPR, CYP21A2, STAR, ARMC5, MC2R, CYP2B6, PRKACB, CYP11B1, AVPR1A
